Disease: keratosis palmoplantaris striata 1
Species: Xenopus tropicalis
Database: Alliance of Genome Resources disease annotations
Description: A keratosis palmoplantaris striata that is characterized by hyperkeratotic lesions that are restricted to the pressure regions extending longitudinally in the length of each finger to the palm and that has material basis in heterozygous mutation in the DSG1 gene on chromosome 18q12.
Identifier: DOID:0081108
Synonyms: keratoderma, palmoplantar striate form 1; Keratoderma, Palmoplantar, Striate Form I; Keratosis Palmoplantaris Striata I; KPPS1; PALMOPLANTAR KERATODERMA I, STRIATE, FOCAL, OR DIFFUSE; PPKS1
Parent terms: is a autosomal dominant disease; is a keratosis palmoplantaris striata
Evidence codes: IEA electronic annotation

Associated genes (1):
- dsg1 (desmoglein 1): implicated via orthology, IEA based on DSG1 (Hsa)
